Organism: Homo sapiens
Source: Human Phenotype Ontology gene annotations

Genes with this phenotype in their diseases (46):
- ABHD5 (abhydrolase domain containing 5, lysophosphatidic acid acyltransferase): Neutral lipid storage disease with ichthyosis (ORPHA:98907, frequent)
- ACTA1 (actin alpha 1, skeletal muscle): Congenital fiber-type disproportion myopathy (ORPHA:2020, occasional)
- ANO5 (anoctamin 5): autosomal recessive limb-girdle muscular dystrophy type 2L (OMIM:611307)
- BICD2 (BICD cargo adaptor 2): BICD2-related autosomal dominant childhood-onset proximal spinal muscular atrophy (ORPHA:363454, very rare)
- CFL2 (cofilin 2): nemaline myopathy 7 (OMIM:610687, 2/2)
- COL6A3 (collagen type VI alpha 3 chain): Ullrich congenital muscular dystrophy 1C (OMIM:620728, 5/5)
- DNA2 (DNA replication helicase/nuclease 2): mitochondrial DNA deletion syndrome with progressive myopathy (OMIM:615156, 1/4)
- DNAJB6 (DnaJ heat shock protein family (Hsp40) member B6): autosomal dominant limb-girdle muscular dystrophy type 1D (DNAJB6) (OMIM:603511)
- DYSF (dysferlin): Miyoshi myopathy (ORPHA:45448, frequent)
- FKRP (fukutin related protein): muscular dystrophy-dystroglycanopathy type B5 (OMIM:606612, 11/19); FKRP-related limb-girdle muscular dystrophy R9 (ORPHA:34515, frequent); autosomal recessive limb-girdle muscular dystrophy type 2I (OMIM:607155)
- FRG1 (FSHD region gene 1): facioscapulohumeral muscular dystrophy 1 (OMIM:158900)
- GALC (galactosylceramidase): Infantile Krabbe disease (ORPHA:206436, occasional)
- GDAP1 (ganglioside induced differentiation associated protein 1): Charcot-Marie-Tooth disease type 4A (ORPHA:99948, occasional)
- GNE (glucosamine (UDP-N-acetyl)-2-epimerase/N-acetylmannosamine kinase): GNE myopathy (ORPHA:602, frequent)
- GYG1 (glycogenin 1): Glycogen storage disease with severe cardiomyopathy due to glycogenin deficiency (ORPHA:263297, frequent); polyglucosan body myopathy type 2 (OMIM:616199, 4/7)
- HACD1 (3-hydroxyacyl-CoA dehydratase 1): Congenital fiber-type disproportion myopathy (ORPHA:2020, occasional)
- HNRNPDL (heterogeneous nuclear ribonucleoprotein D like): autosomal dominant limb-girdle muscular dystrophy type 1G (OMIM:609115)
- HSPB8 (heat shock protein family B (small) member 8): myopathy, myofibrillar, 13, with rimmed vacuoles (OMIM:621078, 1/1)
- ITGA7 (integrin subunit alpha 7): Congenital fiber-type disproportion myopathy (ORPHA:2020, occasional)
- LRIF1 (ligand dependent nuclear receptor interacting factor 1): facioscapulohumeral muscular dystrophy 3, digenic (OMIM:619477, 1/1)
- MAP3K20 (mitogen-activated protein kinase kinase kinase 20): Congenital fiber-type disproportion myopathy (ORPHA:2020, occasional)
- MATR3 (matrin 3): amyotrophic lateral sclerosis type 21 (OMIM:606070, 12/36); Vocal cord and pharyngeal distal myopathy (ORPHA:600, occasional)
- MT-TE (mitochondrially encoded tRNA glutamic acid): Myopathy and diabetes mellitus (ORPHA:2596, frequent)
- MUSK (muscle associated receptor tyrosine kinase): congenital myasthenic syndrome 9 (OMIM:616325, 2/5)
- MYH7 (myosin heavy chain 7): myopathy, myosin storage, autosomal dominant (OMIM:608358, 4/4)
- MYL2 (myosin light chain 2): Congenital fiber-type disproportion myopathy (ORPHA:2020, occasional)
- MYOT (myotilin): Distal myotilinopathy (ORPHA:98911, very frequent)
- PLIN4 (perilipin 4): vacuolar Neuromyopathy (OMIM:601846)
- PNPLA2 (patatin like domain 2, triacylglycerol lipase): Neutral lipid storage disease with myopathy (ORPHA:98908, very frequent)
- POLG (DNA polymerase gamma, catalytic subunit): Autosomal dominant progressive external ophthalmoplegia (ORPHA:254892, frequent)
- POLG2 (DNA polymerase gamma 2, accessory subunit): Autosomal dominant progressive external ophthalmoplegia (ORPHA:254892, frequent)
- PSAP (prosaposin): Infantile Krabbe disease (ORPHA:206436, occasional)
- RRM2B (ribonucleotide reductase regulatory TP53 inducible subunit M2B): Autosomal dominant progressive external ophthalmoplegia (ORPHA:254892, frequent)
- RYR1 (ryanodine receptor 1): Congenital multicore myopathy with external ophthalmoplegia (ORPHA:98905, occasional)
- SELENON (selenoprotein N): Congenital fiber-type disproportion myopathy (ORPHA:2020, occasional)
- SLC25A4 (solute carrier family 25 member 4): Autosomal dominant progressive external ophthalmoplegia (ORPHA:254892, frequent)
- SMN1 (survival of motor neuron 1, telomeric): spinal muscular atrophy, type III (OMIM:253400, 2/2)
- SMN2 (survival of motor neuron 2, centromeric): spinal muscular atrophy, type III (OMIM:253400, 2/2)
- TNNT1 (troponin T1, slow skeletal type): nemaline myopathy 5C, autosomal dominant (OMIM:620389, 1/9)
- TNPO3 (transportin 3): autosomal dominant limb-girdle muscular dystrophy type 1F (OMIM:608423, 32/32)
- TPM2 (tropomyosin 2): Congenital fiber-type disproportion myopathy (ORPHA:2020, occasional)
- TPM3 (tropomyosin 3): Congenital fiber-type disproportion myopathy (ORPHA:2020, occasional)
- TRIM32 (tripartite motif containing 32): autosomal recessive limb-girdle muscular dystrophy type 2H (OMIM:254110)
- TTN (titin): myopathy, myofibrillar, 9, with early respiratory failure (OMIM:603689)
- TWNK (twinkle mtDNA helicase): Autosomal dominant progressive external ophthalmoplegia (ORPHA:254892, frequent)
- VCP (valosin containing protein): inclusion body myopathy with Paget disease of bone and frontotemporal dementia type 1 (OMIM:167320, 3/4)

Phenotype: Shoulder girdle muscle weakness
The shoulder, or pectoral, girdle is composed of the clavicles and the scapulae. Shoulder-girdle weakness refers to lack of strength of the muscles attaching to these bones, that is, lack of strength of the muscles around the shoulders.
Identifier: HP:0003547
Synonyms: Muscle weakness, shoulder-girdle; Shoulder girdle weakness; Shoulder weakness; Weak shoulder muscles
Parent terms: is a Abnormality of the shoulder girdle musculature; is a Limb-girdle muscle weakness
